Disease: neurodegeneration with brain iron accumulation 2A
Species: Mus musculus
Database: Alliance of Genome Resources disease annotations
Description: A neurodegeneration with brain iron accumulation that has material basis in autosomal recessive inheritance of mutation in the PLA2G6 gene on chromosome 22q13.1 and is characterized by onset in the first 2 years of life.
Identifier: DOID:0110735
Synonyms: INAD; INAD1; infantile neuroaxonal dystrophy; Infantile neuroaxonal dystrophy 1; NBIA2A; neurodegeneration, PLA2G6-associated
Parent terms: is a autosomal recessive disease; is a neurodegeneration with brain iron accumulation
Evidence codes: IEA electronic annotation; TAS traceable author statement

Associated genes (4):
- gnd (generalized neuroaxonal dystrophy): implicated, TAS (gnd) PMID:1634998
- inad: implicated, TAS (inad) PMID:15859351
- nad: implicated, TAS (nad) PMID:16542671
- Pla2g6 (phospholipase A2, group VI): implicated, TAS (Pla2g6<tm1Tsu>) PMID:21813701; TAS (Pla2g6<m1Sein>) PMID:19893029; TAS (Pla2g6<tm1Turk>) PMID:18202189; 1 more | implicated via orthology, IEA based on PLA2G6 (Hsa), iPLA2-VIA (Dme)
